BAT2 (Saccharomyces cerevisiae): relations recorded in curated interaction databases

BAT2 interacts with ACO1 (IntAct) [PMID 16554755, 22034500]; ADH2 (IntAct) [PMID 22034500]; ADH3 (IntAct) [PMID 22034500]; BAT1 (IntAct/BioGRID) [PMID 11805826, 16429126, 22034500]; CCR4 (BioGRID) [PMID 29158339]; CDC73 (IntAct/BioGRID) [PMID 16554755]; COX20 (BioGRID) [PMID 27550809]; ENO1 (IntAct) [PMID 22034500]; ESS1 (IntAct/BioGRID) [PMID 16606443]; HEM1 (IntAct) [PMID 22034500]; IDH1 (IntAct) [PMID 22034500]; IDH2 (IntAct) [PMID 22034500]; LEU1 (IntAct) [PMID 22034500]; MDH1 (IntAct) [PMID 22034500]; MRM1 (IntAct) [PMID 16429126, 22034500]; MRP1 (IntAct) [PMID 22034500]; MRPL15 (IntAct) [PMID 22034500]; MRPL17 (IntAct) [PMID 22034500]; MRPL23 (IntAct) [PMID 22034500]; MRPL28 (IntAct) [PMID 22034500]; MRPL3 (IntAct) [PMID 22034500]; MRPL35 (IntAct) [PMID 22034500]; MRPL49 (IntAct) [PMID 22034500]; MRPL51 (IntAct) [PMID 22034500]; MRPS35 (IntAct) [PMID 22034500].
BAT2 interacts with MRPS9 (IntAct) [PMID 22034500]; NAB2 (BioGRID) [PMID 19840948]; PGK1 (IntAct) [PMID 22034500]; RPL13A (IntAct) [PMID 22034500]; RPL32 (IntAct) [PMID 22034500]; RPS5 (IntAct) [PMID 22034500]; RRP12 (IntAct) [PMID 16554755]; SDH1 (IntAct) [PMID 22034500]; SSA1 (IntAct) [PMID 16429126, 19536198]; SSA2 (IntAct) [PMID 16429126, 22034500]; TIF1 (IntAct) [PMID 22034500]; TPI1 (IntAct) [PMID 22034500].